protein binding
Canis lupus familiaris, Gene Ontology annotations

Binding to a protein.

Identifier: GO:0005515
Synonyms: protein amino acid binding
Parent terms: is a binding
Child terms with annotated genes: SNARE binding (72); opsonin binding (13); complement binding (14); farnesylated protein binding (1); G-protein alpha-subunit binding (22); fibronectin binding (21); p53 binding (49); opsin binding (4); dystroglycan binding (6); signaling receptor binding (939); calmodulin binding (98); lamin binding (5); profilin binding (8); beta-catenin binding (89); cytoskeletal protein binding (772); transcription factor binding (351); Wnt-protein binding (32); growth factor binding (88); enzyme binding (1335); protein domain specific binding (362); cytokine binding (118); clathrin binding (48); cyclin binding (20); hemoglobin binding (5); GTP-dependent protein binding (8); beta-2-microglobulin binding (6); kininogen binding (1); heat shock protein binding (105); translation initiation factor binding (24); G-protein beta-subunit binding (19); haptoglobin binding (7); ubiquitin-like protein binding (93); copper-dependent protein binding (1); GTPase activating protein binding (8); apolipoprotein binding (7); very-low-density lipoprotein particle binding (1); inhibin binding (1); nodal binding (4); co-receptor binding (9); histone binding (132); identical protein binding (1189); laminin binding (20); proteoglycan binding (16); angiostatin binding (2); phosphatidylinositol 3-kinase binding (18); insulin binding (1); insulin receptor substrate binding (7); transmembrane transporter binding (89); S100 protein binding (11); alpha-catenin binding (4); gamma-catenin binding (8); dynein light chain binding (9); dynein heavy chain binding (13); dynein intermediate chain binding (36); SMAD binding (57); virion binding (3); TAP binding (1); protein dimerization activity (698); calcium-dependent protein binding (47); cell adhesion molecule binding (268)
Aspect: molecular function
Further genes annotated only to more specific terms: 5020
Evidence codes: IPI physical interaction; ISS sequence or structural similarity

Genes annotated directly (40):
- YES1 (YES proto-oncogene 1, Src family tyrosine kinase): enables, IPI with SCRIB PMID:33730553
- RAB8A (RAB8A, member RAS oncogene family): enables, IPI with UniProtKB:P50395 PMID:25860027; IPI with UniProtKB:Q8BMD2-1 PMID:25860027
- NEDD9 (neural precursor cell expressed, developmentally down-regulated 9): enables, IPI with INPPL1 PMID:27926875
- INPPL1 (inositol polyphosphate phosphatase like 1): enables, IPI with NEDD9 PMID:27926875
- VIM (vimentin): enables, IPI with SCRIB PMID:19386766
- TRIP11 (thyroid hormone receptor interactor 11): enables, IPI with UniProtKB:A0A8I3N6X7 (occurs in endoplasmic reticulum membrane) PMID:17000876
- OCLN (occludin): enables, IPI with UniProtKB:P24723 PMID:19114660
- RAB1A (RAB1A, member RAS oncogene family): enables, IPI with UniProtKB:P24386 PMID:7957092
- CTNNB1 (catenin beta 1): enables, IPI with RAPGEF2 PMID:10873669; IPI with TJP1 PMID:8636221; IPI with UniProtKB:Q95LE0 PMID:8636221
- ARHGEF2 (Rho/Rac guanine nucleotide exchange factor 2): enables, IPI with UniProtKB:Q9N1Q2 PMID:19730435; IPI with UniProtKB:Q9N1Q2 PMID:22711822
- VWF (von Willebrand factor): enables, ISS
- TGFB1 (transforming growth factor beta 1): enables, ISS
- RAB13 (RAB13, member RAS oncogene family): enables, IPI with UniProtKB:Q3TN34 PMID:18094055
- PALS1 (protein associated with LIN7 1, MAGUK p55 family member): enables, IPI with UniProtKB:E2QYC9 PMID:15738264
- CRB3 (crumbs cell polarity complex component 3): enables, IPI with UniProtKB:E2QYC9 PMID:15738264
- CASQ2 (calsequestrin 2): enables, IPI with UniProtKB:P82179 (occurs in sarcoplasmic reticulum; occurs in heart left ventricle) PMID:9287354
- VEGFA (vascular endothelial growth factor A): enables, IPI with UniProtKB:P35968 PMID:17293873
- FN1 (fibronectin 1): enables, IPI with UniProtKB:Q863H1 PMID:14709558
- TRDN (triadin): enables, IPI with CASQ2 PMID:9287354
- TJP3 (tight junction protein 3): enables, IPI with TJP1 PMID:9531559; IPI with UniProtKB:Q91049 PMID:9531559
- TJP1 (tight junction protein 1): enables, IPI with RAPGEF2 PMID:10873669; IPI with UniProtKB:Q9Y5I7 PMID:14628289; IPI with HSPA4 PMID:16407410; IPI with CTNNB1 PMID:8636221; 2 more
- RAB7A (RAB7A, member RAS oncogene family): enables, IPI with UniProtKB:Q9Y4G2 PMID:25500191; IPI with UniProtKB:Q5T4F4-1 PMID:25855459; IPI with UniProtKB:Q9Y4G2 PMID:33452816
- TJP2 (tight junction protein 2): enables, IPI with UniProtKB:Q9EPK5 PMID:20850437; IPI with UniProtKB:E3Q1N2 PMID:20868680
- AKAP8 (A-kinase anchoring protein 8): enables, IPI with UniProtKB:P30281 PMID:14641107; IPI with UniProtKB:P24864 PMID:16721056; IPI with UniProtKB:P30281 PMID:16721056
- SPCS3 (signal peptidase complex subunit 3): enables, IPI with SEC11C, SEC11A, SPCS1, SPCS2 PMID:3511473
- SPCS2 (signal peptidase complex subunit 2): enables, IPI with SEC11C, SPCS3, SEC11A, SPCS1 PMID:3511473
- PATJ (PATJ crumbs cell polarity complex component): enables, IPI with CRB3 PMID:15738264; IPI with PALS1 PMID:15738264
- RAPGEF2 (Rap guanine nucleotide exchange factor 2): enables, IPI with CTNNB1 PMID:10873669; IPI with CDH1 PMID:10873669; IPI with TJP1 PMID:10873669
- CDH1 (cadherin 1): enables, IPI with RAPGEF2 PMID:10873669
- SPCS1 (signal peptidase complex subunit 1): enables, IPI with SEC11C, SPCS3, SEC11A, SPCS2 PMID:3511473
- RYR2 (ryanodine receptor 2): enables, IPI with UniProtKB:P82179 PMID:9287354
- STXBP2 (syntaxin binding protein 2): enables, IPI with UniProtKB:Q9BRK5-5 PMID:17442889
- SEC11A (SEC11 homolog A, signal peptidase complex subunit): enables, IPI with SEC11C, SPCS3, SPCS1, SPCS2 PMID:3511473
- CANX (calnexin): enables, IPI with UniProtKB:P30101 PMID:16905107
- RAN (RAN, member RAS oncogene family): enables, IPI with UniProtKB:P61972 PMID:10356329; IPI with UniProtKB:P33307 PMID:15602554
- HSPA4 (heat shock protein family A (Hsp70) member 4): enables, IPI with TJP1 PMID:16407410
- CAV1 (caveolin 1): enables, IPI with UniProtKB:P35222 (occurs in plasma membrane) PMID:17785436; IPI with UniProtKB:P59632 PMID:17947532
- RAB9A (RAB9A, member RAS oncogene family): enables, IPI with UniProtKB:Q8IWJ2 PMID:16885419; IPI with UniProtKB:O94955 PMID:19490898
- SCRIB (scribble planar cell polarity protein): enables, IPI with VIM PMID:19386766; IPI with UniProtKB:Q28923 PMID:33730553
- SEC11C (SEC11 homolog C, signal peptidase complex subunit): enables, IPI with SPCS3, SEC11A, SPCS1, SPCS2 PMID:3511473
